Curated Gene Ontology annotations of one organism
Evidence codes: ISS sequence or structural similarity

mitochondrial inner membrane (cellular component, GO:0005743)
- MT-CYB (Cytochrome b): located in, ISS

Organism: Ochotona erythrotis
